# Defective UGT1A4 causes hyperbilirubinemia

Organism: Homo sapiens
Source: Harmonizome dataset Reactome Pathways 2014
Set type: pathway

Genes (89):
NAT2 COMT NNMT GSTO2 MAT1A ACSM2A GSTA3 MTRR CYP1A2 GGT2P UGT2B28 GSS GLYATL2 UGT1A6 SLC26A1 GSTM5 SLC35D1 UGDH GGT6 SULT4A1 UGT2B4 TPMT GSTA4 GSTM4 GGT5
ACSM4 MAT2B SULT1C2 GSTT2 BPNT1 NAT1 HPGDS SULT1E1 SLC26A2 UGT2A1 MGST2 CNDP2 UGP2 UGT1A5 GSTT1 SULT1A3 ACSM5 GSTZ1 GLYATL1 GCLC GSTA2 SULT2B1 AHCY GSTT2B MTR
PAPSS2 MAT2A UGT2B15 GSTM2 SLC35B2 PAPSS1 GGT1 SLC35B3 UGT1A4 SULT1B1 ACSM1 GSTA1 SULT1C4 UGT1A7 GGT3P UGT2B17 GLYAT GGT7 UGT1A1 SULT2A1 UGT1A8 UGT1A9 ACSM2B OPLAH MGST3
UGT1A3 UGT2B11 UGT2B10 MGST1 GCLM UGT2B7 GSTA5 GGCT GSTM3 GSTP1 GSTO1 GSTM1 SULT1A1 SULT1A2
